# TRIM44

Organism: Homo sapiens
Source: miEAA, miRTarBase mature

microRNAs (65):
hsa-miR-6827-5p hsa-miR-5685 hsa-miR-6795-3p hsa-miR-6794-5p hsa-miR-381-3p hsa-miR-300 hsa-miR-6826-3p hsa-miR-4739 hsa-miR-3192-3p hsa-miR-939-5p hsa-miR-7111-5p hsa-miR-545-3p hsa-miR-6883-5p hsa-miR-6887-3p hsa-miR-6870-5p hsa-miR-6835-5p hsa-miR-552-5p hsa-miR-4437 hsa-miR-4756-5p hsa-miR-222-3p hsa-miR-654-5p hsa-miR-4690-3p hsa-miR-6783-3p hsa-miR-3908 hsa-miR-17-5p
hsa-miR-7110-5p hsa-miR-6766-5p hsa-miR-511-3p hsa-miR-4651 hsa-miR-608 hsa-miR-1321 hsa-miR-484 hsa-miR-4668-3p hsa-miR-302c-5p hsa-miR-26b-5p hsa-miR-1343-3p hsa-miR-939-3p hsa-miR-6785-5p hsa-miR-4293 hsa-miR-5009-3p hsa-miR-21-3p hsa-miR-4539 hsa-miR-2115-5p hsa-miR-6752-5p hsa-miR-4728-5p hsa-miR-6842-5p hsa-miR-6756-5p hsa-miR-6852-5p hsa-miR-16-5p hsa-miR-637
hsa-miR-541-3p hsa-miR-122b-3p hsa-miR-4762-3p hsa-miR-4323 hsa-miR-6751-5p hsa-miR-6742-3p hsa-miR-5698 hsa-miR-4723-5p hsa-miR-4674 hsa-miR-6803-5p hsa-miR-149-3p hsa-miR-3177-5p hsa-miR-4716-3p hsa-miR-1343-5p hsa-miR-4764-3p
